# GOMF_HISTONE_H4K12_ACETYLTRANSFERASE_ACTIVITY

Organism: Mus musculus
Source: MSigDB 2026.2.Mm, GO molecular function

histone H4K12 acetyltransferase activity

Members (12):
Hat1, Brpf1, Jade2, Kat2a, Brd1, Meaf6, Jade1, Ing3, Kat6a, Brpf3, Kat7, Ing4

Exact source: GO:0043997
